# Secondary motor area, layer 2/3

Organism: Mus musculus
Source: Enrichr library Allen Brain Atlas
Set type: genes expressed above or below the brain average in a brain structure
Resource: http://www.brain-map.org/

Up-regulated or higher (301):
Abhd14a, Acap1, Acsm3, Adgrf1, Adra2c, Aldh1a3, Alkbh7, Aloxe3, Aoc3, Aqp2, Arhgap10, Arl15, Arpp19, Art1, Atg9a, Atoh8, Atrx, Avil, Baiap2l2, Blvrb, Bmp1, Bnipl, Bod1, Bsdc1, Btn2a2,
C15ORF40, C17ORF53, C17ORF59, C19ORF57, C8ORF46, C8ORF74, Ca5a, Cacng3, Cadm2, Camk1g, Capn5, Carmil2, Casc3, Ccdc125, Ccdc18, Cd3g, Cd53, Cdc26, Cdh12, Cdk2ap2, Cebpe, Cetn1, Chd1, Chd1l, Chrm3,
CLEC18B, Cox18, Cpne8, Crbn, Crygs, Csgalnact1, Ctdp1, Ctnnd2, Ctu1, Cux2, Cxcl2, CXORF65, CXORF66, Cyb5d1, Cyb5r4, Cyld, Cyp17a1, Cyp24a1, CYP2C18, Dact2, DEFB116, Dek, Dkkl1, Dlgap3, Dnajc14,
Dnase1l2, Dpp3, Dsg3, Dtwd1, Dusp18, Dvl2, Dym, Echdc2, Egln1, Emx1, Enc1, Epor, Epyc, Exoc8, Extl1, Fam124a, Fam151b, Fam72a, Fam81b, Fbxl12, Fgfr1op2, Fgg, Foxk1, Fut4, Fut7,
Galnt4, Gatad2b, Gins2, Gipc1, Gipc2, Glt8d2, Gnl2, Gnrhr, Golga2, Gpr55, Gramd4, Gtf3a, H1f3, H2ac15, Hal, Hkdc1, Hlx, Hmgcll1, Hoxb1, Hoxb6, Hoxc12, Hpgds, Hspbp1, Hvcn1, Hycc2,
Ifrd1, Igfn1, Il1rapl2, Inpp5d, Insm2, Ipo5, Jph2, Kbtbd12, Kcnb2, Kcng2, Kcnh3, Kcnv1, Rbp2, Klf10, Klhl28, Klhl38, Lingo2, Lmf1, Lrrc4c, Ltk, Mak16, Man1a2, Man1c1, Map3k10, Mapk4,
Marchf9, Midn, Morc1, Mrps17, Mst1r, Mxd1, Myl2, Mylk3, Myo9a, Mysm1, Naf1, Naif1, Ncf4, Ndufa8, Nectin3, Nipa2, Nlgn1, Nlk, Nlrc3, Nol4, Nt5c, Nubp2, Nudt16l1, Oip5, Olfm2,
Opn1sw, Or4e2, Or51i2, Or5i1, Ostm1, Otud4, Oxsm, Padi4, Pak5, Pak6, Palmd, Pcdha6, Pclo, Pcsk2, Pdzrn3, Pef1, Pik3c2g, Piwil2, Pkd2l2, Pla2g2e, Poldip2, Prex1, Prom2, Prr9, Psmb10,
Psmg3, Pusl1, Rab33a, Rab6a, Rad51c, Ralgapa1, Ranbp3, Raph1, Rbbp9, Rbm7, Rdm1, Rgs20, Cck, Rln1, Zfp36, Rnf169, Rpap3, Rps6ka3, Rragd, Sec11a, Sec61a1, Septin1, Septin8, Serpinc1, Sesn2,
Sgsm3, Sh2b2, Sh3pxd2a, Sh3yl1, Shbg, Sil1, Skap2, Slc1a4, Slc23a1, Slc30a8, Slc41a2, Slc5a9, Slc61a1, Slc9a9, Smarca4, Smtnl1, Smurf2, Smyd3, Smyd5, Snupn, Snw1, Snx9, Specc1l, Spred2, Spry2,
Srpk2, Srpx, Stap1, Stard3, Stard8, Stat4, Susd4, Susd5, Sytl2, Tada1, Tes, Tesk1, Tgm6, Thap7, Tlnrd1, Tmed6, Tmem121, Tmem151a, Tmem168, Tmem45a, Tmem63c, Tnfrsf11a, Tnnc1, Tom1, Triap1,
Trim11, Trim31, Trim50, Ttc13, Ttll11, Tubgcp6, Tyrp1, Ubtd2, Utp25, Vps45, Wdfy4, Wdr48, Wfdc9, Xpo5, Ypel1, Zan, Zbtb42, Zbtb45, Zcchc3, Zdhhc8, Zfc3h1, Zfp407, Zfp771, ZNF43, Zranb3,
Zscan12

Down-regulated or lower (300):
Ptgds, Gab1, Rab31, Rhog, Dennd5a, Flywch1, Cldn11, Mog, Carhsp1, Fasn, Abhd4, Tspan2, Dennd1b, Ube2l3, Rfk, Pnkd, S100a16, Ca14, Ints1, Ttc39a, Snap47, Slc6a9, Nr4a2, Pcyt2, Osbpl9,
Fez1, Dhrs1, Trpc4ap, Cartpt, Sgk1, Tmem147, Ank1, Maged1, Slc2a5, Tmem50b, Unc80, Galr1, Pllp, Mtrr, Retreg1, Plekhg3, Nde1, Sucla2, Endod1, Wscd1, Olfml1, ZNF358, Ctsd, Picalm, Paip2,
Pycr3, Ephb1, Blcap, Gmps, Mbp, Lmtk3, Nxph4, Arrdc3, Acsf3, Nrsn2, Atp13a5, Nefh, Ctps1, Zfp423, Ngdn, Pnma8b, Heatr5b, Cntn2, Lmo1, Rbm4, Gsk3b, Gas6, Tspan9, Cd81, Zfp219,
Adam23, Dlx3, Septin4, Fa2h, Abhd14b, Dpp6, Tbkbp1, Dusp11, Slc44a1, Ca2, Rab30, Vtn, Setd7, Spon1, Eef1a2, Gabarap, Gja1, Abat, Chrnb2, Cryab, Hopx, Rpn2, CYP2J2, Ing4, Gnas,
Bcl6, Ssr1, Eno2, Abhd3, Calcr, Ache, Rpl35a, Phldb1, Mag, Ndufv3, Cldn5, Rab3gap1, Bcan, Slc12a2, Cds2, Fgfr1, Hepacam, Pacsin2, Pdgfrb, Kif5b, Pde6d, Lgals8, Entpd6, Cd274, Slco3a1,
Jun, Slc36a4, Gjc3, Orc3, Bend5, Klkb1, Fbrs, Csrp1, Arhgef10, Chchd10, Qdpr, Mrpl20, Rps24, Tacr3, Tbrg4, Slc25a11, Paqr4, Scyl1, P4hb, Sez6l2, Cd248, Ptdss2, Sdr39u1, Palld, Ndrg2,
Sparc, SERPINB1, Ttyh2, Elmod3, Ap2m1, Kctd9, Tulp4, Tpra1, Aldh1l1, Tmem63a, Htr1b, Atp1a2, Calb2, Ciao1, Kndc1, Coro1c, Tpt1, Opalin, Chst2, Trim59, Aplp1, Acsbg1, Mobp, Brca1, Mns1,
Gltp, Acrbp, Calr, Cd82, Tmem184b, Slain1, fh, Frmd4b, Tppp3, Sema6a, Uckl1, Ndufs8, Peg3, Chga, Bbs2, Plekhh1, Rhobtb3, Idh3a, Naca, Ndufs1, KIAA0100, C14ORF37, Daam2, Rtkn, Kcnj10,
Ndn, Bcap31, Rpn1, Slc25a17, Mrps5, Adss1, Glul, Rasgrf1, Gfra1, Canx, Tead2, Cenpf, Pnpo, Nherf2, Optn, Slc38a1, Inpp5f, Ank, Rbms3, Mrps22, Lrsam1, Aspa, Ift52, Cmtm5, Ece2,
Mtss2, Bsg, Fkbp4, Atp5f1a, Rps7, Insig1, Qki, Bach1, Usp54, Eml6, Pelo, Sox10, Pacs2, Mrpl39, Slc9a7, Astn2, Map2k6, Selenop, Capza1, Septin7, Rit2, Ndufv2, Zbtb20, Rpl14, Znrd2,
Unc5b, Ergic2, Sema4g, Rec8, Gatm, Ndrg1, Gpr137, Serinc5, Chrm2, Kank1, Cacna2d2, Bckdhb, Sirt2, Ttc12, Tnfrsf21, Apoe, Aldh5a1, Tecr, Plp1, Nudt21, Ptgr2, Ugt8a, Clic6, Glo1, Mpnd,
Slc8a3, Grik1, Atxn2l, Rnf208, Olig1, Lamp1, Slc4a4, Pde9a, Gprc5b, Rbm14, Grina, Vdac3, Haghl, Pcdha7, Atp6v0b, Pofut2, Prrc2c, Nfkb1, Sema6d, Dbi, Creb5, Rcan2, Zdhhc20, Dtx3, Slc25a3
